GO term: peptidase complex
Species: Xenopus tropicalis
Database: Gene Ontology annotations
Description: A protein complex which is capable of peptidase activity.
Identifier: GO:1905368
Synonyms: protease complex
Parent terms: is a catalytic complex
Child terms with annotated genes: SAGA complex (14); m-AAA complex (3); serine-type peptidase complex (7); endopeptidase complex (58)
Aspect: cellular component
Evidence codes: IEA electronic annotation

Genes annotated directly (1):
- psmb8 (proteasome 20S subunit beta 8): part of, IEA

Further genes annotated to more specific terms (74):
taf9b supt7l psmd8 psmd7 psma7 psme3 psmc6 psmd6 capns2 taf6 sgf29 uqcrc1 pigs immp1l psmb4 psma4 psmd2 afg3l2 psmb5 psma5 afg3l1 sem1 pigu psmd12 taf12
tada1 psma2 eny2 taf6l spg7 psme4 adrm1 taf10 psmd3 psmb7.2 sec11c psmc3 psma3 psmd4 psmc5 spcs3 psmd13 spcs2 trrap spcs1 pigt psma1 psmb9 psmd1 sec11a
taf5l psmd11 immp2l psmb3 psmc4 supt3h gpaa1 pmpcb psme2 psmb7 psme1 atxn7l3 elp2 pmpca psma6 psmc1 psmb6 pigk psmb1 psmb11 psmd14 psmb2 supt20h psmc2
